Organism: Homo sapiens
Source: DSigDB
Evidence: PubChem bioassay activity

Targets (17):
- KCNE1 (potassium voltage-gated channel subfamily E regulatory subunit 1)
- KCNQ1 (potassium voltage-gated channel subfamily Q member 1)
- ESR1 (estrogen receptor 1): Potency 0.0112 uM
- CYP2C19 (cytochrome P450 family 2 subfamily C member 19): Potency 10.0 uM
- CYP1A2 (cytochrome P450 family 1 subfamily A member 2)
- ATXN2 (ataxin 2): Potency 25.1189 uM
- HIF1A (hypoxia inducible factor 1 subunit alpha): Potency 3.1623 uM
- PPARG (peroxisome proliferator activated receptor gamma): Potency 22.3872 uM
- CYP2C9 (cytochrome P450 family 2 subfamily C member 9): Potency 3.1623 uM
- SLC12A5 (solute carrier family 12 member 5)
- KCNK3 (potassium two pore domain channel subfamily K member 3)
- PRKN (parkin RBR E3 ubiquitin protein ligase): Potency 2.0596 uM
- NR3C1 (nuclear receptor subfamily 3 group C member 1): Potency 28.1838 uM
- PTGER2 (prostaglandin E receptor 2)
- CYP3A4 (cytochrome P450 family 3 subfamily A member 4): Potency 2.5119 uM
- CYP2D6 (cytochrome P450 family 2 subfamily D member 6 (gene/pseudogene)): Potency 39.8107 uM
- PLA2G7 (phospholipase A2 group VII)

Compound: 1,3,5-Tris(4-hydroxyphenyl)-4-propyl-1H-pyrazole
